Organism: Danio rerio
Source: FishEnrichr library Phenotype GeneRIF Predicted zscore
Set type: genes predicted for the term from their co-expression with genes already linked to it

Genes (94):
- actn3a (actinin alpha 3a)
- apln (apelin)
- ascl1b (achaete-scute family bHLH transcription factor 1b)
- barx1 (BARX homeobox 1)
- bhlhe22 (basic helix-loop-helix family, member e22)
- boc (BOC cell adhesion associated, oncogene regulated)
- cav1 (caveolin 1)
- cav3 (caveolin 3)
- cbfb (core-binding factor subunit beta)
- cdh2 (cadherin 2, type 1, N-cadherin (neuronal))
- cdon (cell adhesion associated, oncogene regulated)
- chrnd (cholinergic receptor nicotinic delta subunit)
- col11a2 (collagen, type XI, alpha 2)
- col18a1a (collagen type XVIII alpha 1 chain a)
- col1a1b (collagen, type I, alpha 1b)
- col2a1a (collagen, type II, alpha 1a)
- col4a5 (collagen type IV alpha 5 chain)
- col4a6 (collagen, type IV, alpha 6)
- dla (deltaA)
- dld (deltaD)
- dtnba (dystrobrevin, beta a)
- dyrk1b (dual specificity tyrosine phosphorylation regulated kinase 1B)
- dysf (dysferlin, limb girdle muscular dystrophy 2B (autosomal recessive))
- epha4a (eph receptor A4a)
- evx2 (even-skipped homeobox 2)
- ewsr1a (EWS RNA binding protein 1a)
- fbn3 (fibrillin 3)
- fgfr2 (fibroblast growth factor receptor 2)
- flncb (filamin C, gamma b (actin binding protein 280))
- fras1 (Fraser extracellular matrix complex subunit 1)
- frem3 (Fras1 related extracellular matrix 3)
- fzd2 (frizzled class receptor 2)
- gatm (glycine amidinotransferase (L-arginine:glycine amidinotransferase))
- gbx2 (gastrulation brain homeobox 2)
- gfi1b (growth factor independent 1B transcriptional repressor)
- gja2 (gap junction protein, alpha 2)
- gli1 (GLI family zinc finger 1)
- gli2a (GLI family zinc finger 2a)
- gli2b (GLI family zinc finger 2b)
- hapln1a (hyaluronan and proteoglycan link protein 1a)
- hmcn2 (hemicentin 2)
- hoxb4a (homeobox B4a)
- hoxd4a (homeobox D4a)
- igf2bp1 (insulin like growth factor 2 mRNA binding protein 1)
- isl2a (ISL LIM homeobox 2a)
- jam3b (junctional adhesion molecule 3b)
- krit1 (KRIT1 ankyrin repeat containing)
- lama5 (laminin subunit alpha 5)
- lamb1a (laminin subunit beta 1a)
- lfng (LFNG O-fucosylpeptide 3-beta-N-acetylglucosaminyltransferase)
- lrp5 (low density lipoprotein receptor-related protein 5)
- macf1a (microtubule actin crosslinking factor 1a)
- mdka (midkine a)
- mef2ca (myocyte enhancer factor 2ca)
- meis3 (myeloid ecotropic viral integration site 3)
- myh10 (myosin, heavy chain 10, non-muscle)
- myhz2 (myosin, heavy polypeptide 2, fast muscle specific)
- mylpfa (myosin light chain, phosphorylatable, fast skeletal muscle a)
- neurog1 (neurogenin 1)
- ngs (notochord granular surface)
- nkx6-1 (NK6 homeobox 1)
- notch1b (notch receptor 1b)
- notch3 (notch receptor 3)
- nr2f1a (nuclear receptor subfamily 2, group F, member 1a)
- nr2f2 (nuclear receptor subfamily 2, group F, member 2)
- ntn2 (netrin 2)
- otpb (orthopedia homeobox b)
- pcdh18b (protocadherin 18b)
- plod1a (procollagen-lysine, 2-oxoglutarate 5-dioxygenase 1a)
- pou3f2b (POU class 3 homeobox 2b)
- ptch2 (patched 2)
- rapsn (receptor-associated protein of the synapse, 43kD)
- rpl5a (ribosomal protein L5a)
- sfrp2 (secreted frizzled-related protein 2)
- shox (shox homeobox)
- slc6a5 (solute carrier family 6 member 5)
- slit3 (slit homolog 3 (Drosophila))
- smad1 (SMAD family member 1)
- smyd1b (SET and MYND domain containing 1b)
- smyhc1 (slow myosin heavy chain 1)
- sox9a (SRY-box transcription factor 9a)
- stac3 (SH3 and cysteine rich domain 3)
- tbx1 (T-box transcription factor 1)
- tbx2b (T-box transcription factor 2b)
- tfap2a (transcription factor AP-2 alpha)
- tnni2a.4 (troponin I type 2a (skeletal, fast), tandem duplicate 4)
- tnnt3a (troponin T type 3a (skeletal, fast))
- top2b (DNA topoisomerase II beta)
- vclb (vinculin b)
- vegfc (vascular endothelial growth factor c)
- vgll4b (vestigial-like family member 4b)
- yap1 (Yes1 associated transcriptional regulator)
- zeb2a (zinc finger E-box binding homeobox 2a)
- znf503 (zinc finger protein 503)

Set: hemoglobin binding
